Organism: Mus musculus
Source: miEAA, miRBase Seed family mature

microRNAs (1):
- mmu-miR-675-5p

microRNA set: GGUGCGG
